Organism: Homo sapiens
Source: Enrichr library GTEx Tissues V8 2023
Set type: genes expressed above or below average in a tissue or tissue sample
Resource: https://gtexportal.org/home/

Up-regulated or higher (100):
- SNX32 (sorting nexin 32)
- CHRM1 (cholinergic receptor muscarinic 1)
- CACNG3 (calcium voltage-gated channel auxiliary subunit gamma 3)
- HTR3B (5-hydroxytryptamine receptor 3B)
- CAMK2A (calcium/calmodulin dependent protein kinase II alpha)
- NLK (nemo like kinase)
- GABBR2 (gamma-aminobutyric acid type B receptor subunit 2)
- CLEC2L (C-type lectin domain family 2 member L)
- ITPKA (inositol-trisphosphate 3-kinase A)
- GALNT8 (polypeptide N-acetylgalactosaminyltransferase 8)
- FAIM2 (Fas apoptotic inhibitory molecule 2)
- DBNDD1 (dysbindin domain containing 1)
- ELFN2 (extracellular leucine rich repeat and fibronectin type III domain containing 2)
- NANOS3 (nanos C2HC-type zinc finger 3)
- PRKAR1B (protein kinase cAMP-dependent type I regulatory subunit beta)
- RAB3A (RAB3A, member RAS oncogene family)
- KCNH3 (potassium voltage-gated channel subfamily H member 3)
- NPM2 (nucleophosmin/nucleoplasmin 2)
- TESPA1 (thymocyte expressed, positive selection associated 1)
- LHX2 (LIM homeobox 2)
- ADGRA1 (adhesion G protein-coupled receptor A1)
- RPH3A (rabphilin 3A)
- PLEKHM2 (pleckstrin homology and RUN domain containing M2)
- MAP1A (microtubule associated protein 1A)
- HECW1 (HECT, C2 and WW domain containing E3 ubiquitin protein ligase 1)
- EIF4E1B (eukaryotic translation initiation factor 4E family member 1B)
- COL26A1 (collagen type XXVI alpha 1 chain)
- LRFN2 (leucine rich repeat and fibronectin type III domain containing 2)
- UNC5A (unc-5 netrin receptor A)
- SLC6A17 (solute carrier family 6 member 17)
- ANKRD24 (ankyrin repeat domain 24)
- PI4KA (phosphatidylinositol 4-kinase alpha)
- KCNS2 (potassium voltage-gated channel modifier subfamily S member 2)
- SNPH (syntaphilin)
- FAM163B (family with sequence similarity 163 member B)
- CABP1 (calcium binding protein 1)
- NCALD (neurocalcin delta)
- CHD5 (chromodomain helicase DNA binding protein 5)
- CBLN2 (cerebellin 2 precursor)
- ADGRB1 (adhesion G protein-coupled receptor B1)
- PACSIN1 (protein kinase C and casein kinase substrate in neurons 1)
- MGAT5B (alpha-1,6-mannosylglycoprotein 6-beta-N-acetylglucosaminyltransferase B)
- RAPGEF4 (Rap guanine nucleotide exchange factor 4)
- KCNH5 (potassium voltage-gated channel subfamily H member 5)
- DGKZ (diacylglycerol kinase zeta)
- NEFL (neurofilament light chain)
- CIT (citron rho-interacting serine/threonine kinase)
- KCNS1 (potassium voltage-gated channel modifier subfamily S member 1)
- FBXO41 (F-box protein 41)
- KCNJ4 (potassium inwardly rectifying channel subfamily J member 4)
- RIMS3 (regulating synaptic membrane exocytosis 3)
- ADGRB2 (adhesion G protein-coupled receptor B2)
- PTPRT (protein tyrosine phosphatase receptor type T)
- DAGLA (diacylglycerol lipase alpha)
- FOXD4L6 (forkhead box D4 like 6)
- VSTM2L (V-set and transmembrane domain containing 2 like)
- MCHR2 (melanin concentrating hormone receptor 2)
- LYNX1 (Ly6/neurotoxin 1)
- KIAA1549L (KIAA1549 like)
- RAB6B (RAB6B, member RAS oncogene family)
- NRGN (neurogranin)
- R3HDM1 (R3H domain containing 1)
- MCF2L2 (MCF.2 cell line derived transforming sequence-like 2)
- SOHLH1 (spermatogenesis and oogenesis specific basic helix-loop-helix 1)
- CREG2 (cellular repressor of E1A stimulated genes 2)
- CCK (cholecystokinin)
- SNCB (synuclein beta)
- FAM81A (family with sequence similarity 81 member A)
- KCNV1 (potassium voltage-gated channel modifier subfamily V member 1)
- HTR1A (5-hydroxytryptamine receptor 1A)
- KCNN1 (potassium calcium-activated channel subfamily N member 1)
- HAPLN4 (hyaluronan and proteoglycan link protein 4)
- ZDHHC22 (zDHHC palmitoyltransferase 22)
- LCN15 (lipocalin 15)
- OLFM1 (olfactomedin 1)
- ABHD8 (abhydrolase domain containing 8)
- CUX2 (cut like homeobox 2)
- BRSK1 (BR serine/threonine kinase 1)
- C2CD4C (C2 calcium dependent domain containing 4C)
- DPF1 (double PHD fingers 1)
- AGBL4 (AGBL carboxypeptidase 4)
- KCNAB2 (potassium voltage-gated channel subfamily A regulatory beta subunit 2)
- OPRD1 (opioid receptor delta 1)
- PDE6H (phosphodiesterase 6H)
- MPPED1 (metallophosphoesterase domain containing 1)
- BHLHA9 (basic helix-loop-helix family member a9)
- RORB (RAR related orphan receptor B)
- CAMK1G (calcium/calmodulin dependent protein kinase IG)
- SYN1 (synapsin I)
- GRIN1 (glutamate ionotropic receptor NMDA type subunit 1)
- SHC3 (SHC adaptor protein 3)
- FXYD7 (FXYD domain containing ion transport regulator 7)
- RNF208 (ring finger protein 208)
- STX1A (syntaxin 1A)
- TBR1 (T-box brain transcription factor 1)
- KIF5A (kinesin family member 5A)
- PHF24 (PHD finger protein 24)
- BRINP2 (BMP/retinoic acid inducible neural specific 2)
- ATCAY (ATCAY kinesin light chain interacting caytaxin)
- LINGO1 (leucine rich repeat and Ig domain containing 1)

Gene list: Brain - Cortex Female 50-59
